# anaplastic astrocytoma

Organism: Rattus norvegicus
Source: Alliance of Genome Resources disease annotations
Evidence codes: IEA electronic annotation

A malignant astrocytoma that is characterized by cells with regular, round to oval nuclei.

Associated genes (2):
- Pole (DNA polymerase epsilon, catalytic subunit): implicated via orthology, IEA based on POL2 (Sce)
- Kras (KRAS proto-oncogene, GTPase): marker via orthology, IEA based on KRAS (Hsa)

Identifier: DOID:3078
Synonyms: anaplastic astrocytomas; grade III astrocytic tumor; grade III astrocytoma; grade III astrocytomas
Parent terms: is a malignant astrocytoma
